Disease: spermatogenic failure 84
Species: Rattus norvegicus
Database: Alliance of Genome Resources disease annotations
Description: A spermatogenic failure characterized by multiple morphologic abnormalities of the sperm flagella, resulting in severely reduced motility, that has material basis in homozygous or compound heterozygous mutation in the CFAP61 gene on chromosome 20p11.23.
Identifier: DOID:0070583
Synonyms: SPGF84
Parent terms: is a autosomal recessive disease; is a spermatogenic failure
Evidence codes: IEA electronic annotation

Associated genes (1):
- Cfap61 (cilia and flagella associated protein 61): implicated via orthology, IEA based on CFAP61 (Hsa)
